Organism: Caenorhabditis elegans
Source: WormEnrichr library Coexpression Predicted GO Molecular Function 2018
Set type: genes predicted for the term from their co-expression with genes already linked to it

Genes (156):
nhr-3, zipt-16, lgmn-1, scrm-1, ubc-1, cpd-1, kin-29, Y73E7A.8, klc-2, daf-19, tbc-14, tat-2, W02B12.1, F11E6.8, daf-16, tbb-6, best-20, F26E4.3, fbxl-1, pvf-1, dma-1, bre-3, lev-8, mboa-1, T12E12.6,
Y53F4B.20, rrc-1, endu-1, nab-1, twk-31, inx-15, hgap-2, F47G4.4, nhx-9, nhx-4, unc-115, cpt-4, K02G10.5, pept-3, bar-1, egl-15, clhm-1, gid-2, unc-53, eef-1A.2, str-124, yap-1, cest-26, nex-3, exc-7,
ttyh-1, rhgf-2, best-3, cyp-34A5, rin-1, inx-5, nsy-4, cyp-33C7, cky-1, nhx-5, unc-94, hlh-4, lgc-27, hzl-1, dyf-18, sma-5, catp-1, clp-4, dcar-1, abch-1, unc-14, acl-12, sym-2, phy-4, plpp-1.1,
vglu-2, lipl-6, byn-1, eol-1, inx-20, twk-11, inx-13, vhp-1, siah-1, mdl-1, C38H2.2, kcc-1, mig-17, hex-1, atf-2, F19C7.2, strm-1, F49E12.10, gly-13, F59F5.3, srp-8, nhr-43, osm-11, ctsa-1.1, atf-8,
rga-2, soc-2, ftn-1, cyp-33B1, tbc-12, B0198.3, peb-1, tag-196, F41E7.2, ric-19, inx-12, xbp-1, unc-116, acn-1, cyld-1, lgc-5, elp-1, aqp-2, valv-1, dach-1, rrf-2, bbs-1, F54D1.6, cest-16, rme-1,
srp-1, tsp-14, glc-1, atgp-1, twf-2, C14H10.3, nhl-1, sulp-8, ceh-22, lgc-28, str-173, tmc-2, pitr-3, cyp-33C8, par-1, sma-6, nstp-3, snf-1, crp-1, ugt-59, swt-1, egl-44, C05C8.7, F47E1.2, F49E10.2,
cpt-3, lgc-20, tub-2, ipla-2, abcx-1, F13D11.4

Gene set: sodium:inorganic phosphate symporter activity (GO:0015319)
